Disease: neutrophilic asthma
Species: Homo sapiens
Database: Rat Genome Database disease ontology annotations
Description: This disease is an asthma that is associated with airway neutrophilia and is the most common type of non-eosinophilic asthma. Neutrophilia correlates with asthma severity and resistance to corticosteroids.
Identifier: DOID:9000222
Synonyms: NA
Parent terms: is a asthma
Evidence codes: IEP expression pattern

Genes annotated directly (3):
- IL17F (interleukin 17F): IEP PMID:34825300
- IL6 (interleukin 6): IEP PMID:34825300
- IL17A (interleukin 17A): IEP PMID:34825300
